# phosphatidic acid metabolic process

Organism: Canis lupus familiaris
Source: Gene Ontology annotations
Aspect: biological process
Evidence codes: IEA electronic annotation

The chemical reactions and pathways involving phosphatidic acid, any derivative of glycerol phosphate in which both the remaining hydroxyl groups of the glycerol moiety are esterified with fatty acids.

Genes annotated directly (2):
- PLA2G10 (phospholipase A2 group X): involved in, IEA
- PLA2G3 (phospholipase A2 group III): involved in, IEA

Further genes annotated to more specific terms (15):
- AGPAT1 (1-acylglycerol-3-phosphate O-acyltransferase 1)
- ABHD8 (abhydrolase domain containing 8)
- DGKG (diacylglycerol kinase gamma)
- DGKK (diacylglycerol kinase kappa)
- LIPH (lipase H)
- DGKA (diacylglycerol kinase alpha)
- ABHD5 (abhydrolase domain containing 5, lysophosphatidic acid acyltransferase)
- PLD2 (phospholipase D2)
- PNPLA3 (patatin like phospholipase domain containing 3)
- ABHD4 (abhydrolase domain containing 4, N-acyl phospholipase B)
- LIPI (lipase I)
- AGPAT2 (1-acylglycerol-3-phosphate O-acyltransferase 2)
- DGKE (diacylglycerol kinase epsilon)
- DGKQ (diacylglycerol kinase theta)
- PLD1 (phospholipase D1)

Identifier: GO:0046473
Synonyms: phosphatidic acid metabolism
Parent terms: is a glycerophospholipid metabolic process
Child terms with annotated genes: phosphatidic acid biosynthetic process (15)
